Organism: Saccharomyces cerevisiae S288C
Source: Gene Ontology annotations
Aspect: cellular component
Evidence codes: IBA biological aspect of ancestor; IPI physical interaction

Genes annotated directly (2):
- RVS161 (amphiphysin-like protein RVS161): part of, IPI with RVS167 PMID:20610658; IPI PMID:9434108; IBA
- RVS167 (amphiphysin): part of, IPI with STE12 PMID:20610658; IPI PMID:9434108; IBA

GO term: Rvs161p-Rvs167p complex
A protein complex that is involved in endocytosis in the yeast S. cerevisiae.
Identifier: GO:1990528
Parent terms: is a protein-containing complex
